Organism: Bos taurus
Source: Gene Ontology annotations
Aspect: biological process
Evidence codes: IEA electronic annotation

Genes annotated directly (1):
- RFX6 (regulatory factor X6): involved in, IEA

GO term: pancreatic epsilon cell differentiation
The process in which relatively unspecialized cells acquire specialized structural and functional features of a pancreatic epsilon cell. A pancreatic epsilon cell is a cell in the pancreas that secretes ghrelin.
Identifier: GO:0090104
Synonyms: pancreatic E cell differentiation
Parent terms: is a enteroendocrine cell differentiation; part of endocrine pancreas development
